negative regulation of membrane protein ectodomain proteolysis
Drosophila melanogaster, Gene Ontology annotations

Any process that stops, prevents, or reduces the frequency, rate or extent of membrane protein ectodomain proteolysis.

Identifier: GO:0051045
Synonyms: down regulation of membrane protein ectodomain proteolysis; down-regulation of membrane protein ectodomain proteolysis; downregulation of membrane protein ectodomain proteolysis
Parent terms: is a negative regulation of protein catabolic process; is a negative regulation of proteolysis; is a regulation of membrane protein ectodomain proteolysis
Regulates: negatively regulates membrane protein ectodomain proteolysis
Aspect: biological process
Evidence codes: IBA biological aspect of ancestor

Genes annotated directly (1):
- Timp (Tissue inhibitor of metalloproteases): involved in, IBA
